# GAUGGAC

Organism: Gallus gallus
Source: miEAA, miRBase Seed family mature

microRNAs (1):
gga-miR-6572-3p
